GO term: cholinesterase activity
Species: Pseudomonas aeruginosa PAO1
Database: Gene Ontology annotations
Description: Catalysis of the reaction: an acylcholine + H2O = choline + a carboxylic acid anion.
Identifier: GO:0004104
Parent terms: is a carboxylic ester hydrolase activity
Aspect: molecular function
Evidence codes: IDA direct assay

Genes annotated directly (1):
- PA4921 (hypothetical protein): enables, IDA PMID:22192836
